# gamma hexachlorocyclohexane degradation

Organism: Homo sapiens
Source: Harmonizome dataset KEGG Pathways
Set type: pathway
Association: protein-pathway associations from curated pathways
Measurement: association by literature curation

Genes (23):
ACP1, ACP2, ACP3, ACP4, ACP5, ACP6, ALPG, ALPI, ALPL, ALPP, CMBL, CYP3A4, CYP3A43, CYP3A5, CYP3A7, DHRS1, DHRS2, DHRS3, DHRS7, DHRSX, PON1, PON2, PON3
